trans-Golgi network membrane
Bos taurus, Gene Ontology annotations

The lipid bilayer surrounding any of the compartments that make up the trans-Golgi network.

Identifier: GO:0032588
Synonyms: trans Golgi network membrane
Parent terms: is a organelle membrane; part of trans-Golgi network
Child terms with annotated genes: cytoplasmic side of trans-Golgi network membrane (1)
Aspect: cellular component
Evidence codes: IBA biological aspect of ancestor; IEA electronic annotation; ISS sequence or structural similarity

Genes annotated directly (8):
- ASAP1 (ArfGAP with SH3 domain, ankyrin repeat and PH domain 1): located in, IEA; ISS | is active in, IBA
- ATP7A (ATPase copper transporting alpha): is active in, IEA | located in, IEA
- CLIP3 (CAP-Gly domain containing linker protein 3): located in, ISS; IEA
- FUT9 (fucosyltransferase 9): located in, IEA; ISS
- SCAMP5 (secretory carrier membrane protein 5): located in, IEA | is active in, IBA
- SLC30A6 (solute carrier family 30 member 6): located in, ISS; IEA
- STING1 (stimulator of interferon response cGAMP interactor 1): is active in, IEA; ISS
- TMEM79 (transmembrane protein 79): is active in, IBA | located in, ISS; IEA

Genes annotated directly: is active in, IBA | located in, IEA (5):
- SCAMP2 (secretory carrier membrane protein 2)
- ARFIP2 (ADP ribosylation factor interacting protein 2)
- ARFIP1 (ADP ribosylation factor interacting protein 1)
- CABP7 (calcium binding protein 7)
- CLBA1 (clathrin binding box of aftiphilin containing 1)

Genes annotated directly: located in, IEA (13):
- AFTPH (aftiphilin)
- ATP7B (ATPase copper transporting beta)
- ATP9A (ATPase phospholipid transporting 9A)
- BAIAP3 (BAI1 associated protein 3)
- CALN1 (calneuron 1)
- FCMR (Fc mu receptor)
- MMP24 (matrix metallopeptidase 24)
- NDST1 (N-deacetylase and N-sulfotransferase 1)
- PLD4 (phospholipase D family member 4)
- RAB31 (RAB31, member RAS oncogene family)
- ST3GAL1 (ST3 beta-galactoside alpha-2,3-sialyltransferase 1)
- STX11 (syntaxin 11)
- TMEM165 (transmembrane protein 165)

Genes annotated directly: located in, ISS (5):
- BPNT2 (3'(2'), 5'-bisphosphate nucleotidase 2)
- LGR5 (leucine rich repeat containing G protein-coupled receptor 5)
- LLGL1 (LLGL scribble cell polarity complex component 1)
- NSG2 (neuronal vesicle trafficking associated 2)
- RAB11A (RAB11A, member RAS oncogene family)

Genes annotated directly: is active in, IBA (5):
SCAMP4, SLC9A8, PICK1, SLC66A2, SCAMP3

Further genes annotated to more specific terms (1):
- PI4KB (phosphatidylinositol 4-kinase beta)
